# gastrointestinal system disease

Organism: Mus musculus
Source: Alliance of Genome Resources disease annotations
Further genes annotated only to more specific terms: 2510
Evidence codes: IEA electronic annotation

A disease of anatomical entity that is located in the gastrointestinal tract.

Associated genes (58):
- Hes1 (hes family bHLH transcription factor 1): marker via orthology, IEA based on Hes1 (Rno)
- Cyp2c39 (cytochrome P450, family 2, subfamily c, polypeptide 39): implicated via orthology, IEA based on CYP2C19 (Hsa)
- Cyp1a1 (cytochrome P450, family 1, subfamily a, polypeptide 1): implicated via orthology, IEA based on CYP1A1 (Hsa)
- Gli2 (GLI-Kruppel family member GLI2): marker via orthology, IEA based on GLI2 (Hsa), Gli2 (Rno)
- Hoxa13 (homeobox A13): marker via orthology, IEA based on Hoxa13 (Rno)
- F5 (coagulation factor V): marker via orthology, IEA based on F5 (Rno)
- Igf2 (insulin-like growth factor 2): marker via orthology, IEA based on IGF2 (Hsa)
- Shh (sonic hedgehog signaling molecule): implicated via orthology, IEA based on SHH (Hsa) | marker via orthology, IEA based on Shh (Rno); IEA based on SHH (Hsa)
- F10 (coagulation factor X): marker via orthology, IEA based on F10 (Rno)
- Ephb2 (Eph receptor B2): marker via orthology, IEA based on Ephb2 (Rno)
- Serpinh1 (serine (or cysteine) peptidase inhibitor, clade H, member 1): implicated via orthology, IEA based on Serpinh1 (Rno) | marker via orthology, IEA based on Serpinh1 (Rno)
- Col3a1 (collagen, type III, alpha 1): marker via orthology, IEA based on Col3a1 (Rno)
- Notch1 (notch 1): implicated via orthology, IEA based on Notch1 (Rno)
- Xdh (xanthine dehydrogenase): implicated via orthology, IEA based on Xdh (Rno)
- Serpinc1 (serine (or cysteine) peptidase inhibitor, clade C (antithrombin), member 1): implicated via orthology, IEA based on SERPINC1 (Hsa)
- Ern1 (endoplasmic reticulum to nucleus signalling 1): implicated via orthology, IEA based on Ern1 (Rno)
- Msh6 (mutS homolog 6): implicated via orthology, IEA based on MSH6 (Hsa)
- Cftr (CF transmembrane conductance regulator): implicated via orthology, IEA based on CFTR (Hsa)
- Edn1 (endothelin 1): marker via orthology, IEA based on Edn1 (Rno)
- Mir17 (microRNA 17): marker via orthology, IEA based on MIR17 (Hsa)
- Ace (angiotensin I converting enzyme): implicated via orthology, IEA based on Ace (Rno)
- F3 (coagulation factor III, tissue factor): marker via orthology, IEA based on F3 (Rno)
- Cyp2c50 (cytochrome P450, family 2, subfamily c, polypeptide 50): implicated via orthology, IEA based on CYP2C19 (Hsa)
- Vwf (Von Willebrand factor): marker via orthology, IEA based on Vwf (Rno)
- Vcam1 (vascular cell adhesion molecule 1): implicated via orthology, IEA based on VCAM1 (Hsa)
- Fgfr2 (fibroblast growth factor receptor 2): marker via orthology, IEA based on Fgfr2 (Rno)
- Trf (transferrin): implicated via orthology, IEA based on TF (Hsa)
- Slc6a14 (solute carrier family 6 (neurotransmitter transporter), member 14): implicated via orthology, IEA based on SLC6A14 (Hsa)
- Ercc1 (excision repair cross-complementing rodent repair deficiency, complementation group 1): marker via orthology, IEA based on ERCC1 (Hsa)
- Ager (advanced glycosylation end product-specific receptor): implicated via orthology, IEA based on Ager (Rno)
- Mecp2 (methyl CpG binding protein 2): implicated via orthology, IEA based on MECP2 (Hsa)
- Hdac8 (histone deacetylase 8): marker via orthology, IEA based on HDAC8 (Hsa)
- Cfd (complement factor D): marker via orthology, IEA based on Cfd (Rno)
- Kit (Kit proto-oncogene receptor tyrosine kinase): implicated via orthology, IEA based on KIT (Hsa)
- Cyp2c29 (cytochrome P450, family 2, subfamily c, polypeptide 29): implicated via orthology, IEA based on CYP2C19 (Hsa)
- Cyp2c38 (cytochrome P450, family 2, subfamily c, polypeptide 38): implicated via orthology, IEA based on CYP2C19 (Hsa)
- Pla2g4a (phospholipase A2, group IVA (cytosolic, calcium-dependent)): implicated via orthology, IEA based on PLA2G4A (Hsa)
- Hoxd13 (homeobox D13): marker via orthology, IEA based on Hoxd13 (Rno)
- Runx3 (runt related transcription factor 3): implicated via orthology, IEA based on RUNX3 (Hsa)
- Msh3 (mutS homolog 3): implicated via orthology, IEA based on MSH3 (Hsa)
- Npsr1 (neuropeptide S receptor 1): implicated via orthology, IEA based on NPSR1 (Hsa)
- Serpine1 (serine (or cysteine) peptidase inhibitor, clade E, member 1): marker via orthology, IEA based on SERPINE1 (Hsa)
- Cd44 (CD44 antigen): marker via orthology, IEA based on CD44 (Hsa)
- Tnfaip6 (tumor necrosis factor alpha induced protein 6): implicated via orthology, IEA based on Tnfaip6 (Rno)
- Cxcr4 (C-X-C motif chemokine receptor 4): implicated via orthology, IEA based on CXCR4 (Hsa)
- Gli3 (GLI-Kruppel family member GLI3): marker via orthology, IEA based on Gli3 (Rno)
- Ccn2 (cellular communication network factor 2): marker via orthology, IEA based on Ccn2 (Rno)
- Apc (APC, WNT signaling pathway regulator): implicated via orthology, IEA based on APC (Hsa)
- Slc9a3 (solute carrier family 9 (sodium/hydrogen exchanger), member 3): implicated via orthology, IEA based on SLC9A3 (Hsa)
- Tgfb1 (transforming growth factor, beta 1): marker via orthology, IEA based on Tgfb1 (Rno)
- Xbp1 (X-box binding protein 1): marker via orthology, IEA based on Xbp1 (Rno)
- Bmp4 (bone morphogenetic protein 4): marker via orthology, IEA based on Bmp4 (Rno); IEA based on BMP4 (Hsa)
- Slc26a9 (solute carrier family 26, member 9): implicated via orthology, IEA based on SLC26A9 (Hsa)
- Cyp2c37 (cytochrome P450, family 2. subfamily c, polypeptide 37): implicated via orthology, IEA based on CYP2C19 (Hsa)
- Dnmt1 (DNA methyltransferase 1): marker via orthology, IEA based on Dnmt1 (Rno)
- Gdnf (glial cell line derived neurotrophic factor): marker via orthology, IEA based on Gdnf (Rno)
- Slc11a1 (solute carrier family 11 (proton-coupled divalent metal ion transporters), member 1): implicated via orthology, IEA based on SLC11A1 (Hsa)
- Slco1b2 (solute carrier organic anion transporter family, member 1b2): marker via orthology, IEA based on SLCO1B3 (Hsa)

Identifier: DOID:77
Synonyms: alimentary system disease; Cholera Infantum; digestive system disease; digestive system diseases; digestive system disorder; Functional Gastrointestinal Disorder
Parent terms: is a disease of anatomical entity
Child terms with annotated genes: autoimmune disease of gastrointestinal tract (172); autosomal recessive cutis laxa type IC (1); diarrhea (34); gastroenteritis (311); pancreas disease (729); hepatobiliary disease (1364); mouth disease (562); intestinal disease (1145); appendix disease (2); esophageal disease (249); stomach disease (390); Gastrointestinal Motility Disorders (18); Digestive System Abnormalities (110); Digestive System Neoplasms (1324); Peritoneal Diseases (27); Gastrointestinal Neoplasms (1212); Digestive System Fistula (16); Gastrointestinal defects and immunodeficiency syndrome (1)
